# Fibrinogen D Fragment

Organism: Homo sapiens
Source: Enrichr library PhenGenI Association 2021
Set type: genes mapped to variants associated with a trait
Resource: https://www.ncbi.nlm.nih.gov/gap/phegeni

Genes (25):
ABCA4, ABO, ARHGAP29, ARHGEF28, CDH13, CDH7, CSTPP1, ELAVL2, F3, F5, FGA, FGG, IZUMO3, KATNBL1P2, LINC00305, LRP4, LRP4-AS1, MIR3161, MPHOSPH6, NME7, OR4B1, OR4C4P, OR4C5, PROCR, SLC19A2
